Bacillus sp. MN-32: curated Gene Ontology annotations
Source: UniProt-GOA
Evidence codes: EXP inferred from experiment

extracellular region (cellular component, GO:0005576)
- kscP (Kumamolisin): located in, EXP PMID:8416942
